regulation of organelle transport along microtubule (GO:1902513)
Homo sapiens, miEAA, GO Annotations indirect mature

microRNAs (48):
- hsa-miR-6873-5p
- hsa-miR-1249-5p
- hsa-miR-6770-5p
- hsa-miR-9500
- hsa-miR-484
- hsa-miR-6129
- hsa-miR-335-5p
- hsa-miR-4531
- hsa-miR-4510
- hsa-miR-4728-5p
- hsa-miR-378a-3p
- hsa-miR-142-3p
- hsa-miR-6130
- hsa-miR-3911
- hsa-miR-4784
- hsa-miR-493-3p
- hsa-miR-1193
- hsa-miR-4434
- hsa-miR-6133
- hsa-miR-4516
- hsa-miR-574-5p
- hsa-miR-6731-5p
- hsa-miR-23a-3p
- hsa-miR-370-5p
- hsa-miR-3150b-3p
- hsa-miR-5197-3p
- hsa-miR-3650
- hsa-miR-6797-5p
- hsa-miR-6760-5p
- hsa-miR-23a-5p
- hsa-miR-1227-3p
- hsa-miR-298
- hsa-miR-106b-5p
- hsa-miR-644a
- hsa-miR-122-5p
- hsa-miR-6127
- hsa-miR-149-3p
- hsa-miR-147a
- hsa-miR-7-5p
- hsa-miR-7847-3p
- hsa-miR-6867-5p
- hsa-miR-6785-5p
- hsa-miR-3974
- hsa-miR-382-3p
- hsa-miR-615-3p
- hsa-miR-6883-5p
- hsa-miR-5703
- hsa-miR-8085
